Organism: Homo sapiens
Source: Enrichr library ARCHS4 TFs Coexp
Set type: genes whose expression correlates most with the named gene across public RNA-seq samples
Resource: http://amp.pharm.mssm.edu/archs4

Genes (299):
ABL1, ACTN1, ACTN4, ADAM15, ADAM33, ADGRA2, ADGRF4, AGRN, AHNAK2, AKT1, AKT1S1, ALDH3B2, ALS2CL, AMOTL2, ANKRD52, ANXA11, ANXA8, ANXA8L1, AP1S1, AP2M1, APH1A, AQP3, ARHGAP23, ARHGDIA, ATXN7L3,
BCAR1, BCL9L, CALML3, CAPN1, CAPN2, CAPNS1, CARM1, CAV1, CAVIN1, CCND1, CD151, CD248, CDC42BPB, CDC42EP1, CDH3, CDSN, CENPB, CEP170B, CERS3, CHPF, CHTF8, CKAP4, CLCA2, CLPTM1, CLTB,
CLUH, COL16A1, COL17A1, COL6A1, COL6A2, COL7A1, CORO1B, CRABP2, CRTAP, CRYBG2, CTNNA1, CYP4F22, CYTH3, DAG1, DLST, DMKN, DSG3, DVL1, ECM1, EHD2, EIF3B, EIF4G1, ELMO3, ELOVL1, EMP1,
EPHA2, EPHB4, EPN3, EPS8L1, EPS8L2, ERF, ESRP2, EVPL, EXT1, EXT2, FBLN2, FKBP10, FLII, FLNA, FOXN1, FRMD6, G6PD, GANAB, GAS6, GCN1, GIPC1, GJB2, GJB3, GJB4, GJB5,
GNB2, GPC1, GPR87, GRHL3, GRINA, HDGF, HDLBP, HNRNPUL2-BSCL2, HR, HSPB1, IFFO2, IGFBP4, IL20RB, INF2, INPPL1, INTS1, IRAK1, IRF6, IRS1, ISY1-RAB43, ITGA3, ITGB5, ITPKC, ITPR3, IVL,
JUP, KCTD11, KDM5C, KIRREL1, KRT14, KRT17, KRT19, KRT5, KRT80, LAD1, LAMA5, LAMB2, LAMC1, LAMP1, LASP1, LGALS7, LGALS7B, LMNA, LOXL1, LRFN4, LRP10, LSR, LY6D, LYPD3, LZTS2,
MAL2, MAP3K6, MARVELD1, MEGF6, MFGE8, MGAT4B, MICALL1, MINK1, MMP14, MMP2, MOGS, MRC2, MRGPRF, MXRA8, MYH9, MYO1C, MYOF, NACC1, NBL1, NCOR2, NDST1, NECTIN1, NELFB, NFE2L1, NHSL3,
NIBAN2, NME2, NUCB1, P4HB, PCNX3, PCOLCE, PERP, PGLYRP3, PHLDA3, PIEZO1, PKM, PKP1, PKP3, PLCB3, PLD2, PLEC, PLEKHN1, PLOD3, PLXNA1, PLXNB2, PPL, PPP1R14B, PRKCSH, PRSS22, PTBP1,
PTK7, PTPA, PTPRU, PXN, RAB1B, RAB25, RAB35, RAD23B, RAPGEFL1, RCN3, RHBDF1, RHOC, RHOD, RHOV, RIN1, RIPK4, RNH1, RPS6KA4, RRAS, S100A11, S100A16, SACK1G, SACK1H, SCAF1, SCRIB,
SCYL1, SDC1, SDF4, SEC16A, SEC61A1, SEMA3C, SEMA3F, SENP3, SEPTIN9, SERINC2, SERPINB5, SERPINH1, SFN, SH3GL1, SH3PXD2A, SHC1, SLC10A3, SLC1A5, SLC27A4, SLC2A4RG, SLC39A7, SLC4A2, SLC52A2, SLURP1, SMARCD2,
SNX33, SPINT1, SPRR1B, SREBF1, SSH3, STC2, STRN4, SULT2B1, SYDE1, SZRD1, TACSTD2, TAX1BP3, TBC1D9B, TEAD3, TENT5B, TFE3, TGM1, TIMP2, TKT, TMEM184B, TMEM214, TMEM250, TMEM79, TNFRSF12A, TNS4,
TPD52L2, TPM4, TRAF7, TRIM28, TRIM29, TRIP6, TSPAN17, TSPAN4, TWIST2, U2AF2, UBE2Z, UPF1, USP5, VANGL1, VASN, WDR1, XG, YAP1, YKT6, ZBTB7B, ZC3H7B, ZDHHC5, ZDHHC7, ZNF750

Set: RARG human tf ARCHS4 coexpression
